Transcription factor: MEF2D (myocyte enhancer factor 2D)
Species: Homo sapiens
Database: ChEA3, GTEx co-expression library
Content: the 300 genes whose expression follows the factor's most closely across GTEx samples

Co-expressed genes (300):
SGCA, FYCO1, PDLIM3, ASB2, FOXJ2, NFIC, PDE4D, PRKRA, MN1, RAB12, CLIP1, FHL1, MBNL1-AS1, PRKAB2, C22orf39, CAP2, SVIL, DNAJB5, NEXN, TTC33, TMOD1, RAD23A, MAP3K20, TRIM52-AS1, DDX19A,
FILIP1, ALPK3, SPEG, TMEM38B, LRRC47, CAND2, KLHL30, UBR3, FHL3, SSPN, SYNC, CFL2, CNBP, MITF, CHMP1B, PGPEP1L, ACVR2B-AS1, PTGES3L, USP13, SH3BGR, KIF13A, PYGO1, ASB16, NFE2L1, ADSS1,
MNAT1, KPNA1, KLHL21, EPM2A, RBM24, SYNPO2, OPTN, RASA4, ADCY9, MYOZ1, STRN3, MUSTN1, SLC2A4, TOB1-AS1, ZNF774, KLHL41, POPDC1, RASA4B, SMTNL2, TOB2, EHBP1L1, PRKAA2, PPP3CC, DCAF6, PYGM,
PFKM, ZBTB16, ZNF784, RYR1, TRDN, NAF1, MYO18B, OBSCN, AMOTL1, DMD, JSRP1, CSDE1, STAC3, RAPSN, LINGO4, POLR3GL, SBDS, POPDC1-AS1, DUSP3, KPNA4, TSTD2, LBX1, DNAJB6, SPTB, UTP11,
CACNG6, ANKRD23, B3GALNT2, IP6K3, PROB1, RPTOR, TRIM72, PHTF2, HSPB6, ASB8, MAPK12, TPM2, BRF2, CKM, JPH1, MAF1, KCNJ11, PHF20, ENO3, TRIM54, EYA4, RNF123, TBX15, TAF3, PDE4DIP,
PHKG1, PM20D2, CAPN7, UBE3A, CMYA5, CACNA2D1, SNORA31B, ANKRD39, SMYD4, SLC25A12, ZNF865, HMGN3-AS1, PCNT, CAV3, FAM185A, MYPN, CDC37L1, CACNG1, PSMC1, HSPB2, ZYG11B, MBNL1, SYPL2, SRPK3, RERE,
ZCWPW2, MYBPC1, TAF12-DT, KLHL40, ECPAS, ADSL, TMOD4, KPNA6, EGLN1, FEM1A, TTN, IMMP2L, CNOT4, DIP2C, PDLIM5, POPDC3, FBXO32, SETBP1, PRKG1, NSMCE2, UCP3, NODAL, ART1, HSPB8, TNNI2,
PACSIN3, GYG1, TXLNB, LMOD3, PRECSIT, PRKAR2A, BEST3, MACROD1, TNNT1, COQ8A, CUL4A, ITIH6, RPUSD4, C19orf47, KBTBD12, NRAP, JPH2, PDK2, PRKN, CLTCL1, PLAA, TACC2, MRLN, HOXC-AS1, RPL3L,
DUSP29, RPRD2, TNNC2, ZFHX3, TMEM38A, USO1, MCPH1, PLPP7, TMEM233, KCNA7, WDR70, PHKA1, LRRC2, LINC01372, ZNF106, TTF1, SGCD, POLR3E, CHCHD3, TNNT3, ZNF407, UBE2D4, METTL22, WBP4, SETD7,
MIR4458HG, ZNF593, ZRANB1, CACNB1, MYL11, NT5C1A, CACNA1S, UFSP2, SIX4, CHRNB1, CTF1, VEZF1, KPNA3, ASB12, DUSP13B, CUL5, NIPSNAP2, CEP68, SRSF9, HJV, PPP1R27, PGM1, DUSP26, IDI2, TRIM63,
MAFA, SLC19A2, HSF2, MYL1, FYTTD1, SLN, NR1H2, PLEKHF1, FOXN3, TIMM44, ASB10, MYBPC2, HOXA10, PSMD7, MOB2, UBAC1, NAA30, C10orf71, SERF1A, ST3GAL3, SATL1, PLCD4, CASQ1, COQ7, FLII,
ATE1, MAP3K20-AS1, ZNG1B, LINC01996, PPP1CB, MYLK2, NEB, AMPD1, ZHX2, KLHL38, NEU3, HOXC10, CUTC, TRIM32, ART3, ANO5, E2F6, AAMDC, PPM1L, WHAMM, EIF2B3, ILRUN, DNASE1L1, ARMC8, MEF2A
